NEURODEVELOPMENTAL-CRANIOFACIAL SYNDROME WITH VARIABLE RENAL AND CARDIAC ABNORMALITIES
Rattus norvegicus, Rat Genome Database disease ontology annotations

This disease is an autosomal dominant disorder characterized by dysmorphic craniofacial features associated with mild developmental delay, mildly impaired intellectual development or learning difficulties, speech delay, and behavioral abnormalities.

Identifier: DOID:9002414
Synonyms: NECRC; ZMYM2-RELATED CONDITION
Parent terms: is a heart disease; is a kidney disease; is a Neurodevelopmental Disorders; is a Craniofacial Abnormalities
Evidence codes: ISO sequence orthology

Genes annotated directly (2):
- Tet3 (tet methylcytosine dioxygenase 3): ISO from ClinVar
- Zmym2 (zinc finger MYM-type containing 2): ISO from OMIM; ISO from ClinVar PMID:25741868
